Organism: Gallus gallus
Source: Gene Ontology annotations
Aspect: molecular function
Evidence codes: IBA biological aspect of ancestor; IEA electronic annotation

Genes annotated directly (2):
- GPR156: enables, IEA; IBA
- GABBR2 (gamma-aminobutyric acid type B receptor subunit 2): contributes to, IEA | enables, IEA; IBA

GO term: G protein-coupled GABA receptor activity
Combining with the amino acid gamma-aminobutyric acid (GABA, 4-aminobutyrate) and transmitting the signal across the membrane by activating an associated G-protein; promotes the exchange of GDP for GTP on the alpha subunit of a heterotrimeric G-protein complex.
Identifier: GO:0004965
Synonyms: G-protein coupled GABA receptor activity
Parent terms: is a G protein-coupled receptor activity; is a GABA receptor activity
